PMC9106360-jci-132-156125-s238.xlsx-up-Gene
Homo sapiens, Enrichr library Rummagene signatures

Study: PMC9106360
Set type: gene sets mined from supplementary tables of open-access papers
Resource: https://rummagene.com/

Labelled up (404):
PLEKHA3, ZDHHC20, TAS2R31, LCOR, SMAD4, IGDCC4, SPAST, MTPAP, EXOG, ZNF780B, NUS1, ALG10, SFT2D2, DNAJB14, FST, COL4A5, MAP2K3, B4GAT1, SIKE1, SCYL2, TMBIM4, NEK7, RGS2, RNMT, PPP2R2A,
BLOC1S2, TSLIG3B, APOOL, CDC50A, TAS2R33, SPPL2A, ELMOD2, SLC25A16, MOB1A, HSPB2, CADM2, WDR36, COMMD2, NRAS, SLC25A17, RPL31, FPGT, NAA50, GMFB, LUM, RPS27A, FABP2, SSR1, PPIP5K2, MTPN,
TMEM59, LRTM1, MMD, TMCO1, KCNJ16, MSMO1, PPP2CA, NWD1, NDUFA13, SMCO2, ACTR2, ALPK3, QKI, MICU2, TBC1D19, BMI1, ARPC4, TMEM68, LRRC58, CD164, MDM2, FSD1L, TMX3, EIF4A3, SSR3,
CCDC8, RO60, FREM2, MED28, FAABTP, FAM199X, DBT, MOB1B, FKTN, COQ10B, CD46, RPS19, ANAPC2, LZTS2, PCNX4, CD36, FBXO30, CSTF3, BLOC1S6, CPNE3, OSTC, ZDHHC21, MFSD1, SCAI, FAM184B,
NCBP1, PSMA2, ATXN10, SPATA22, TRPC4, CDC73, POPDC1, WSB1, DNAH11, TMEM64, POLI, TMEM38B, TMEM263, RB1, STX16, GTF2A1, PSMG2, PYGO1, SLC26A2, PSENEN, NHLH2, HS2ST1, NDFIP2, RAB14, TMED7,
GATD1, TIA1, ALDH3A2, TAS2R36, CYP20A1, BIRC8, TAS2R20, SUGT1, SRP9, EFCAB7, ATP6V1A, CELF1, CAND1, SELENOI, PLEKHA2, ADAMTS20, TBC1D23, SNRPE, RAPGEF6, SCOC, EEF1AKMT2, IPO11, SLC16A9, COPB1, TM9SF3,
PABPN1, TAS2R30, ELAVL2, TRMT13, MPLKIP, DPY19L4, VCPKMT, SESN3, SLC60A2, COL4A6, MON2, DENND6A, MAPK8, TCAF1, NUP155, CEP44, PDGFC, ERH, ATPSCKMT, LIN7C, TMEM167B, KYAT3, ELP2, ARL5B, TAS2R50,
SNAP25, GTF2H3, DNAL1, NUP43, SLC16A10, TENT2, SSX2IP, EDEM3, EEF1G, SMAD5, COPS9, GLS, G2E3, SOCS4, ZBTB41, TGFB2, PGR, EED, SNX16, ZNF780A, VPS26A, ZNF878, RLIM, AZIN1, MTMR6,
OSBPL8, TMEM170B, DESI2, SMIM13, ENC1, DMXL1, PPP1R14C, MBTPS2, NOL9, PAPOLA, ATP6AP2, YIPF4, CDKN1A, TLCD4, ARHGAP28, MAP3K2, ALX4, ZDBF2, XPO1, SLC25A32, TRAPPC8, SPRED1, PRKAA2, PNMA8A, ABHD17B,
FGF2, ZC3H12C, NMD3, IGIP, PLEKHA1, PAK5, PRIM2, SPOPL, MDM4, PYURF, NFIB, PREPL, CAPZA1, PEG10, PTEN, EBPL, TSPAN12, IKZF5, TAS2R46, NHLRC2, TGFBR1, TAS2R19, POMK, MTHFD2L, USP14,
PANK3, TNPO1, RBBP4, SUCO, TAS2R45, XIAP, INSIG2, PUM2, ARMC1, RNF217, PALM2AKAP2, RAPH1, PIK3R4, CASD1, ABHD13, SPCS3, UHMK1, TP73, NUDT16L1, MTX3, PPP2R5E, PURB, CERT1, NAPEPLD, SYDE2,
PPP4R2, ETNK1, UBA6, UGGT2, KATNBL1, MSI2, ESR1, ATM, PAFAH1B1, RCHY1, TMEM33, CARNMT1, EDA2R, C1GALT1, TOMM20, ASTN2, DENND1B, DR1, LNPEP, BMPR1A, TMEM168, SEPSECS, ING3, TNFRSF19, OSTM1,
TMX1, PPP3R1, STK17B, MRPL42, MAGT1, UBE2W, HNRNPA0, ZNF207, MBTD1, ARL10, TOR1AIP2, MARCHF6, SLC35F5, ANKRD10, CAB39L, AP4E1, ZDHHC17, PGRMC2, GPC4, RPL9, SS18L2, PEG3, SDCBP, RAP1A, CNOT6,
PEX5L, PTPN4, PGAP1, VPS54, RPL3, GSKIP, RFX3, ZNF654, HAUS2, ATP13A3, PPM1E, TMEM167A, ABHD3, FIGN, GLMN, DIPK2A, CHORDC1, EXOC5, RPS3A, YAP1, ZFAND6, PIKFYVE, NES, CEP97, ANGEL2,
GALNTL6, ALG10B, MPHOSPH9, PPP2CB, HOOK3, HNRNPA3, DCP2, TAS2R43, ATE1, ALG6, SAMTOR, TMEM106B, CD82, GOLT1B, ICE2, SLC38A6, OSTN, PIGF, COMMD3, MZT1, KLHL28, COMMD3-BMI1, AGTR2, PPA2, ROCK2,
SELENOF, EXTL2, UBXN7, FOXN2, KLHL27, COMMD8, IFRD1, CERKL, PSMD10, SLC24A2, TM9SF2, TMED7-TICAM2, TWSG1, PCBP2, SIAH1, FAR1, ACVR2B, NDFIP1, VAPA, PPP2R5A, TMSB4X, MFAP3, TBL1XR1, TAPT1, GSTCD,
TMEM267, METTL25, CEP57L1, PGAP3
